Set: PMC10097674-41598 2023 32452 MOESM4 ESM.xlsx-Sheet1-Down
Species: Homo sapiens
Database: Enrichr library Rummagene signatures
Study: PMC10097674
Set type: gene sets mined from supplementary tables of open-access papers
Resource: https://rummagene.com/

Labelled down (11):
- JCHAIN (joining chain of multimeric IgA and IgM)
- PPP2CA (protein phosphatase 2 catalytic subunit alpha)
- CD82 (CD82 molecule)
- SELENOP (selenoprotein P)
- FKBP1A (FKBP prolyl isomerase 1A)
- FKBP1C (FKBP prolyl isomerase family member 1C)
- LMAN2 (lectin, mannose binding 2)
- PA2G4 (proliferation-associated 2G4)
- RNF11 (ring finger protein 11)
- B3GNT2 (UDP-GlcNAc:betaGal beta-1,3-N-acetylglucosaminyltransferase 2)
- PEBP1 (phosphatidylethanolamine binding protein 1)
